nuclear pore central transport channel
Arabidopsis thaliana, Gene Ontology annotations

The central substructure of the nuclear pore complex (NPC), through which nucleocytoplasmic transport of RNAs, proteins and small molecules occurs. The central transport channel is filled with FG-nucleoporins, which form a selective barrier and provide a series of binding sites for transporter proteins. Characterized S. cerevisiae FG-nucleoporins include Nup159p, Nup145Np, Nup116p, Nup100p, Nsp1p, Nup57p, Nup49p, Nup42p, Nup53p, Nup59p/Asm4p, Nup60p and Nup1. Characterized vertebrate FG-nucleoporins include Nup214, Nup98, Nup62, Nup54, Nup58/45, NLP1, and Nup153.

Identifier: GO:0044613
Synonyms: nuclear pore central channel; nuclear pore central plug; nuclear pore transport channel
Parent terms: is a nuclear protein-containing complex; part of nuclear pore
Aspect: cellular component
Evidence codes: IBA biological aspect of ancestor

Genes annotated directly: part of, IBA (5):
AT1G24310, NTF2A, NTF2B, EMB2766, AT3G16310
